B2M
Homo sapiens, Enrichr library BioPlex 2017

Set type: proteins that physically interact with the named protein or belong to its complex
Resource: http://bioplex.hms.harvard.edu/

Genes (20):
- CD1B (CD1b molecule)
- CD1E (CD1e molecule)
- CDCA2 (cell division cycle associated 2)
- DLGAP5 (DLG associated protein 5)
- FCGRT (Fc gamma receptor and transporter)
- HLA-B (major histocompatibility complex, class I, B)
- HLA-C (major histocompatibility complex, class I, C)
- KPNA3 (karyopherin subunit alpha 3)
- KPNA4 (karyopherin subunit alpha 4)
- KPNB1 (karyopherin subunit beta 1)
- NEMP1 (nuclear envelope integral membrane protein 1)
- NUSAP1 (nucleolar and spindle associated protein 1)
- PPAT (phosphoribosyl pyrophosphate amidotransferase)
- RANBP2 (RAN binding protein 2)
- RANGAP1 (Ran GTPase activating protein 1)
- RANGRF (RAN guanine nucleotide release factor)
- RGPD2 (RANBP2 like and GRIP domain containing 2)
- RGPD5 (RANBP2 like and GRIP domain containing 5)
- TPST1 (tyrosylprotein sulfotransferase 1)
- UBE2I (ubiquitin conjugating enzyme E2 I)
